Regulator: HTATSF1 (HIV-1 Tat specific factor 1)
Species: Homo sapiens
Database: RegNetwork

Targets (10):
FEZ1, SNRPB2, SNRNP70, SUPT4H1, SF3A2, HTATSF1, CDK9, SUPT5H, POLR2A, GTF2F2
